racemase and epimerase activity, acting on carbohydrates and derivatives
Arabidopsis thaliana, Gene Ontology annotations

Catalysis of a reaction that alters the configuration of one or more chiral centers in a carbohydrate molecule.

Identifier: GO:0016857
Parent terms: is a racemase and epimerase activity
Child terms with annotated genes: UDP-glucose 4-epimerase activity (9); aldose 1-epimerase activity (4); D-ribulose-phosphate 3-epimerase activity (3); dTDP-4-dehydrorhamnose 3,5-epimerase activity (1); UDP-4-keto-6-deoxy-glucose-3,5-epimerase activity (2); GDP-mannose 3,5-epimerase activity (1); glucose-6-phosphate 1-epimerase activity (9); UDP-arabinose 4-epimerase activity (6); UDP-glucuronate 4-epimerase activity (6)
Aspect: molecular function
Evidence codes: IEA electronic annotation

Genes annotated directly (3):
- RPE (D-ribulose-5-phosphate-3-epimerase): enables, IEA
- AT3G01850 (Aldolase-type TIM barrel family protein): enables, IEA
- AT1G63290 (Aldolase-type TIM barrel family protein): enables, IEA

Further genes annotated to more specific terms (31):
DUR, NRS/ER, AT3G01260, GAE3, AT3G61610, GAE5, MEE25, GAE2, RHD1, UGE5, UGE2, MUR4, GME, AT5G57330, UGE1, AT3G47800, MUM4, PnsB2, GAE4, AT3G17940, GAE1, AT5G15140, AT4G23730, AT4G20460, GAE6,
NDF5, AT5G14500, AT5G66530, AT3G01590, UGE3, AT4G25900
